# Immune_Kong10_5640genes_ImmPort_ComprehensiveListofImmune-RelatedGenes

Organism: Homo sapiens
Source: GeneSigDB
Tissue: Immune
Study organism: Human
Platform: N/A
Source paper: PMID 20460173, ImmPortComprehensiveListofImmune-RelatedGenes1

ImmPort Comprehensive List of Immune-Related Genes 40504

Genes (4566):
RND1 GCLM TCTA ORM2 BDNF PSTPIP1 FCN2 FKBP9 TRBV7-4 NME6 IGKV1-13 SNX3 AGGF1 SCFD2 FXR1 DNAJA3 SIVA1 UBQLN1 TERT PDGFC CTSG CAMSAP3 DEFB106A SMAD3 HDAC9
TNFRSF13C TRPV6 PKP4 IGHV4-55 PPIL2 ADAM20P1 ERBB4 NGF IGHVIII-2-1 SOCS1 CASP14 PSMB1 COL8A2 APBB1 PRRC2A GCLC HDC MYADM ACTN3 KLF2 FSCN3 IGLVVI-22-1 ITGA3 HDAC5 VSIG10
CIB1 DGCR6 CFLAR CRNN CCNE1 IL33 TRBV21OR9-2 TONSL ACVR1C ITGB4 SLC5A11 IGHV3-16 ATL1 PPIL4 CCL3L1 KLF11 CNTNAP4 FCHO2 PCDHA8 LMO7 PDE1B KIR2DL3 SLTM MUC16 ACE2
BCL2L1 MAG GHSR MIR548H2 NGFR KMT2D IGLVVII-41-1 IL9R KLF6 IGKV1D-32 CD300A SEPTIN4 DAPK3 FZD5 IGHV7-56 AVPR1A TRBV8-2 PRKAR2A DBNL CCR4 ADGRG1 IKBKB TNFRSF12A RSPH6A NRP1
BCAM IGF2BP1 PCDH11X HCG4P11 IL13RA1 ELMOD1 MRAP2 HLA-DQA1 HDAC7 LTC4S IGF1R SDC4 GDF5 ACTC1 CHST4 HIVEP3 RAB27A NUPR1 FOXD3 PCDHA6 DNASE2 CCR9 TRIB3 ADGRE5 BMP8B
SEMA3G SEMA4D ADAM23 EYA1 PRKAG3 IL27 FAIM CEACAMP1 ITGAX AKT2 DEFA7P TRBV5-7 CREB3 EBF3 PCDHA13 NAIP LAMA1 IGKV1D-35 HCG11 SH3PXD2B IGSF5 PODXL TRBJ2-5 ECE1 WFIKKN2
TLR9 ZNF443 MAL BCL9 ITGA1 CD19 PAFAH1B3 LAMA2 CXCR2P1 PLEKHG5 HLA-H PRKAA2 CBY1 HSPA9 HNF1B DLC1 GP6 MMD2 NRBP2 TPD52 YKT6 CD74 MSLNL PLCG2 TRGV6
ZWILCH CYSLTR1 TNFRSF19 GTPBP4 IGHV3-47 SMNDC1 BOK ACKR2 IFT172 TP63 PSMD3 EP300 CILK1 MZF1 ID3 ZAP70 PTCD2 PTGES3 SIGLEC16 EPHA7 HSBP1L1 IGHVIII-25-1 IL1RAPL2 C1QTNF7 AKAP13
IGHV3-19 NECTIN4 TRBV20OR9-2 CSF2RB CD70 DEFB121 LPL SDCBP CARD6 MAPK3 ILKAP CLDN11 CDH16 PCDH20 UBE2Z IGKV2-38 GRAMD4 AFAP1L2 CR2 C1RL GATA6 ADIPOQ ADAD2 PRKCA EXOC3
TREM1 ARHGEF11 FASTKD1 PVR SPAST TIMP4 TRAV9-1 CDH18 IGKV3D-15 IL12A TRBV9 TRAFD1 SIGLEC1 VPS45 MKNK2 MDM4 BUB1 MAP1S SIX4 SST PREX1 ATP2A1 ITGB6 IGKV2D-38 MYD88
CARD16 EDNRA PSMG4 SELE LY6E CHIA LRIT1 ZC3H8 KLRF1 MED1 CXCR1 LY96 FREM1 MPZL2 IGHV3-15 ADORA2A IKBIP RGMB IGKV3D-25 CCR7 IGKV2-23 GAB2 ANXA1 TIMP2 NEK6
OMD TRGV2 ADRM1 PLSCR1 IGHD5-18 RNF34 HCG4 IGHV4-39 FCRLB S100A14 AC104304.1 ITGA11 TNFSF9 EIF5AL1 TRAV8-2 CLEC4A CEACAMP5 IGLV1-50 FKBP1AP3 TNFRSF8 ELANE JAG2 XCR1 TP53RK TROAP
PAFAH1B2 EPB41L5 PLA2G10 HTT DOCK10 ABCB9 LRFN3 IL2RA C1QTNF4 TSC2 MBL2 HCG9 POPDC1 GDF3 PPARG SEMA5A ZBTB16 UNC5B CD177 SHF ACSF3 PKN1 ACVR1B ITGAM BLOC1S2
FBLIM1 DCDC2 METTL1 PLA2R1 CASP6 ICAM4 CLDN12 EBF2 IGKV1-37 CRTAM FANCA HTRA2 MTOR CAVIN3 TUT4 HLA-DRB8 MEF2A TOM1 PDCD5 MAPDA EBF4 CLCA2 DEDD2 IFIT1 GPR17
APOE REG3A SMAGP DRD3 ALB INS LEFTY1 PAG1 ELMO3 GPX1 WNT3A PF4 BARX1 TNR CYTIP ORM1 IGHV3-73 SLFN14 SERPINE2 ARHGEF4 GPI IGKV2D-19 CD72 BCL2L2 IFITM3
CRADD LAMC2 CCN4 IGLV3-21 PSMB7 CTNNBL1 VWF LTBP3 IGHV5-78 SLC14A1 SAAL1 FNDC3A JMY CSRNP1 ARHGDIA MAP3K3 IL36A IGLV1-44 MADCAM1 IGHD2-2 GRK1 ELMOD2 ATG5 TICAM1 HMSD
IGLV3-32 EXOC3L1 SERPINA1 SCARA5 EXOC6B IGHV1-3 AC092037.1 SMOC1 IFI30 MB PRKCH NKX2-1 IGLV2-8 LY6G6F IGHJ2 HNMT SRPX2 IGHD3-3 DDR1 DRAM1 IGHD1-1 RIN1 SIGLEC5 PRDX1 DSCAM
CLDN6 SCARF1 CD1E TNNT3 RAET1L KCNJ8 LAMP2 ROM1 MAPK9 C1QB ABCC5 TSC22D3 IGHD3-10 GIPC1 HLA-DMB NLRP1 CLSTN2 F2R ITK ACKR4 SP3 C1QTNF8 ALDOB FOXH1 IGKV6D-21
TRBV22OR9-2 MAPK11 BCL2A1 IGHD2-8 EXOC8 TBL1Y BBS9 FAM3C IGLV2-28 ALCAM BNIP3L TRAV5 FANCB CLSTN1 BANK1 C8B PTGFRN INHBA KIR2DL4 SLFN5 ATM TMBIM6 IGKV2-29 TRAC AHSG
AQP2 PCDHGA2 ILDR2 ARRB2 TNIP3 IGLC4 LRRK2 CCL22 COLEC12 COL1A1 NRXN2 SPHK1 C8G USP9Y PDGFRA GPR183 CIB4 VSIG10L MYO1E JCHAIN COL3A1 IGHA2 SART1 IGKV3OR22-2 FIS1
TP53I3 MYBPH TACR1 IGHD4-23 MALT1 FKBP5 PTPRS TRIB1 IL21 PNP VAMP3 BMP4 TYROBP ULBP2 FGF1 NCAM1 MCF2 MAGI1 RPS6KA3 CAV1 HLA-F CHD8 MFGE8 CELSR3 ITGB8
IL34 CMTM4 DSG3 HERPUD1 EDNRB PRKCG HMHB1 IGHVII-51-2 HIP1 CNTN5 C1QTNF1 CPXM2 IGHV1-67 ESPL1 POC1B TMX1 FCN1 HPX CITED2 CSNK2B JAM2 GP1BA UBD SEMA3E CSF2
FYB1 AIMP1P1 GZMH IGLV3-7 IL24 TRGJP2 NCOA6 IGHV1-8 CXCL9 MAPK8IP2 MOG ERCC3 NFATC2IP EMILIN2 TTC8 CLDN14 RAB11FIP4 THOC1 ANGPT2 HRH2 FOXA2 FANCC RBM25 ABCA1 STAT4
BAALC B3GNT5 CLEC10A SCGB3A1 IL1RAP RFX4 CHRD USP20 HIPK3 CD9 CCK CIB3 HCG20 IGHV1-69 AHCTF1 PKD1 CFD GSPT1 JMJD6 HCK IGHA1 CNTN2 PRG2 NLRP12 PPARA
SNRK RBM5 TNFAIP8 HMGB2 TRBV5-1 NFE2 M6PR PSMD2 LEFTY2 IGLV3-27 DOCK4 CR1L IGHD6-25 CXCR3 IGKV2-24 CADM4 PSMD10 ADAMDEC1 ITGB1BP2 ZNF675 TGFB1 FNDC3B LRR1 NGEF AIRE
TMIGD1 PRDM16 LILRA5 PAK2 ICOSLG GBP1 DEFB110 CDH2 MITF NFIL3 CD300LG GCGR ECSCR SNX17 RBM15 TIAM1 IGLV3-29 BAG3 SIGLEC7 IGKV1-12 PKD1L1 CAMK2G SLC1A6 SSPN PDCL3
LGALS1 G2E3 ITPR3 PTAFR UGT1A10 IGSF22 C2CD2L IGHV2-10 CD163L1 CD163 TSPO HOTAIRM1 TXLNA CMTM6 XRCC1 IL1R2 CEACAMP8 IGHVIII-16-1 IFNL1 ITGA4 IGKV1D-13 GLYCAM1 ITPKB TNFSF12-TNFSF13 AMIGO1
IGKV2D-18 FKBP2 LEPR ID2 THAP2 MAPK1 XCL1 MST1R CTNNAL1 PTPRN FGG TM2D1 NOXO1 EBAG9 POU4F1 SLAMF7 F5 PSME2 LRP10 LILRA3 ADNP IBTK IL36RN AP1G1 HLA-DPA2
MYBPC3 PSMC2 CHST11 MSTN APH1A TRGVA ANLN RIN3 WNK3 COL19A1 PTPRC IFNAR2 MRC1 PLPP3 SGMS1 LY75 MAPK14 MSN COPG2 DCHS1 POLB IGLC3 GAGE1 MYEOV RB1
AKAP4 IL17RB HPGDS SERPINB9 SNAP91 IGLV10-54 COL20A1 ERC1 TARBP2 PSMC3 XRCC6 NIPBL SDC3 LTBR CTBP2 CDH7 CAVIN2 HRK ATG3 C6 IFNA21 CD101 IGKV2D-30 IGHD6-6 KCNMA1
THYN1 AC007182.1 IZUMO1 SAA3P KCNIP3 C3AR1 SYCN FOXD1 PRUNE2 NODAL IGKV2-30 JCHAINP1 PRKCQ IGLVIV-53 DEFB124 ADAMTS20 LAMB2 CTSA SOX2 CCDC85B NLGN2 RAPGEF4 SEMA4G POMC FGFR1
IGKV3D-7 SMAD5 SYTL2 C1QTNF5 DCHS2 FOXJ1 DEFB103B BICD2 GML KIR3DX1 IGKV3D-11 DGKI HMGB1 PAAF1 RASA1 MTSS1 IRAG2 TIAL1 IGHVIII-22-2 PSMC6 PCDHB11 MAS1 HOXB7 TERF1 EXOC1
MSH3 PLD1 COLGALT1 FCGBP CD68 PCDHGC5 NECTIN2 INHA PHLPP1 UTP11 AQP3 IFNA4 EGF BCL3 IGHV1-18 IGLV1-51 AMOTL1 IGLV3-26 CASS4 ACVRL1 IGLJ3 HCG25 LY6D GLRX2 RAET1G
XKRYP2 SDK1 CTSH IGKJ1 ADRB1 SYK CD40 IFIT3 IFITM4P SCRN1 CLEC5A PPIG BCL7C IGHVII-62-1 IGHV3-38 PCDHA3 IGHV4-80 IFNW1 LILRA6 SHB BEX2 FANCL ADAMTS5 RIMS2 THAP12
PCDH11Y MAGI3 BMP3 PSMD14 CASP7 ANOS1 AIFM3 UBP1 HLA-DRB7 EGLN3 ARF6 DDX20 IGLV5-37 HDAC6 SLFN13 SBNO2 GDF7 PAGE1 PDCD1 TRBV6-4 IFNA2 LPP CAMK1G PAFAH2 PRDX2
DGKG FOXD4L1 CLEC7A SLFN12L C5 TCL1B NME5 SLIT1 ZBTB32 KRT1 IFNL2 FKBP9P1 TRIP6 PPIE SPN TRGVB HSPA5 SLC71A2 EI24 CUTA JAG1 PVRIG IGSF11 PPIH FCAMR
IGHV3OR16-8 HOXA13 RRAD LMTK1 HIPK1 DLG5 CREB1 NLRC4 PCDHB2 NTSR1 RASSF5 OXTR IGSF9B TRGJP RELT BABAM2 ZC3H12A PRKRA SPATA3 TRBJ2-3 FOXQ1 GYPB IRF3 PCLO PDCD6
HLA-DPB1 IL6R DSC3 MS4A1 ERCC4 IGHV3-29 IGHD3-16 GP5 OR1D2 BRCA1 AIFM1 MGMT KLRC3 MARK1 CEACAMP11 HLA-K AIMP1 SDF2L1 CEACAMP3 PSMB9 PGGHG CNTNAP1 PSMB2 IGKV2D-26 GCM2
OMG DEFB107A AFDN APLP1 PCDHA4 TAP2 PCDHGA12 FGF3 LY6G5C PKP3 NECAP2 PKNOX1 CDH10 PSENEN OLFM4 KALRN FASTKD2 FCER1A CDH24 TLX3 IGKV3-20 RRM2B IRF2BP2 LRP12 IGLV7-43
TEK BFAR MAPK8IP1 SERPINI2 VTCN1 IGLV7-35 CERK GVINP1 KLRC4 PRKAB2 TRIM16 G6PD TNFRSF14 PDPN TNFRSF6B ADAMTS8 SEMA7A SUSD5 BDKRB1 PLCG1 TRAV3 FERMT1 ASAH2 AP1S3 DDIAS
SCG2 CEBPA GLO1 IFI27L1 VSIG2 TLR8 ADD3 BNIP3 ICAM5 PTPRF PML ADAMTS1 EPOR NKAP SEMA4A GSDMA MICB IGHVII-43-1 GFUS CNR1 DEFB105A IFT46 SLC2A4 SIRT1 JAK1
DEFB135 PSMB10 EDA IGLV6-57 MAP3K11 CCL5 ENDOG GDF15 NOS2 BMP5 IL1R1 RAB22A ZNF219 CBLL1 CCND1 PCSK5 PEG10 TRGV10 FANCE C3 UBE2N LIFR FMO1 CCAR2 ADAD1
TREML2 IGHJ2P EIF5A NFAT5 TRBJ2-1 SEMA4C FGF4 PCDH12 ITGA7 DEFA1B PDGFRL XAF1 IGKV2D-29 CRLF2 CXCL13 TRBV3-1 FCGR3A TRGV9 TGM2 IGLV4-3 KIR3DS1 IK S100A8 EXOC5 CENPV
CAP1 PARVA DEFB118 MAMDC4 IGLV4-60 ASPN LEMD3 AQP4 AGTR1 MEF2C SIRPA SIGLEC12 JAK2 NCSTN RPS27L CCL25 TNFSF18 FANCG LAIR1 IGHV2-26 NINJ1 CALM1 FASTKD3 PURB NFATC2
EFNB1 IGHD1-26 C1QL4 TNFSF13B IGHV3-35 LILRB5 SLC20A1 PBX2 IGLVIV-59 TESC IGHD5-5 LAMA5 CCBE1 FCRL4 OPA1 NFKBIA IGHVII-46-1 SCRIB AVP PRODH PARVG RET SLIT3 NEDD4L SCARB2
CDH11 DEFT1P2 SERPINB2 BEX3 PCDHB14 HCG27 CD37 TNFRSF1A TRGV8 CLDN7 BNIPL ALMS1 SEMA6A SPIB DAB1 NPTN MYC FZD4 CCN5 HLA-DRB5 NPHS1 PYDC1 IGLVI-20 GAS1 DNAJB2
CFP JARID2 CYTL1 MRTFA LY6H VSIG4 CRLF1 HOXA7 IGKJ2 C1QTNF3 SMURF2 TRBJ2-7 KLHL21 FAT3 FRAT1 CLLU1-AS1 CASP1 VTI1B CD84 GAB4 NOSTRIN PDCD10 SLC5A2 ITSN1 IGKV1D-43
IGSF10 UACA PRC1 GYPC PTEN DPF2 LARGE2 RARB DGCR2 DGCR5 HCAR2 IL10RB COL13A1 XKRY HRH3 PXDN HELLS PRKAR1A FOSL1 XKR8 IGLJ7 ADA KYNU IGHVII-15-1 PSMD10P3
FRK TRBV25-1 TRBV6-8 RAPGEF3 FASTKD4 PRKACA GSTP1 CDC37 PKP2 ADORA2B TUB CKAP2 CEACAMP2 DGKK CD14 LSM14B CD79B PINK1 IFT54 MAP4K1 ALX3 WNT11 RBPJ ICOS F2
NUMBL CLDN9 HAND1 FERMT2 CNTF COL6A2 TAPBP FCGR2B NELFCD KMT2A CBX4 IL16 RSPH10B2 APP CDH8 DOCK6 RIPK3 RETN ADGRE1 PATZ1 HTRA1 DNAJB13 PTGES2 POLR3D PAX4
XIAP TNNC2 DFFA IL12RB2 CFL1 IRF1 COMP DEFB119 EPX RNF31 AMPH DEFB130A ACER2 IDE CSF3R SH3GL2 MAPK8 IGHG2 NSF SLC15A2 THAP1 BIRC6 SH3KBP1 COL6A1 PCDHB16
SERPING1 IFNK SOCS2P2 TICAM2 GAGE2D ZBP1 PARVB AANAT LY86 NPC1 IGHD PCDHGB6 HLA-DOA BPI S100A9 CMA1 TYRO3 DOCK7 SLC9A3 DEFB122 DBH SLFNL1 PIN1 GRK2 SSPOP
KLRK1 STAT5B NACC1 TAF8 WNT5B SEMA3A OXSR1 ITGAV MAOB NKD2 FLNA HCG9P5 KRT18 AKR1C2 CD44 MAST1 RAB13 CARD18 EMC4 ARFGEF1 WFS1 CFHR3 AKAP17A PRKCD CD3G
SIGLEC6 TRIM69 MDC1 UBR1 RADIL IL20 PCDHA12 NCK2 TLR4 RALA LAG3 PLXNC1 ADAM10 IRGQ SENP1 LAT IGHV8-51-1 AC012621.2 IL18 SMAD4 LST1 KIR2DP1 ATR CLTCL1 ABCD4
SPARC LAMC1 ZNF287 CDH23 IGHV3-48 AMHR2 TNIP1 AHR SHH SHISA5 PTPRT TRAF1 IGHV3-57 PTPRH APBA1 CD180 NTF3 FCRL2 CALY TRBV21-1 GDF2 IGLV3-15 FREM3 NINJ2 IGHVIII-5-1
DGCR6L TRAV11 COL6A5 SMAD9 RAB3D CEACAMP9 SMAD2 PRTFDC1 IGLV3-6 EDN2 ITGA5 MYL1 XKRYP4 CASP4 NRAP TUBB CAPN10 ROCK1 DNM1L RRAGA ABR SNAP23 WNT10B CD209 GNA12
CD82 LILRB3 CDH9 IGLJ2 BIRC7 UNC5C CTSE CTSZ PLA2G1B CSTB DHODH HIVEP2 PCDHGA6 GLI2 DOC2B ABHD16A ITGAE CITED1 FCGR2C RPS6KA5 PCDH8 HPS4 CLCN5 IGHEP1 ONECUT2
CDHR2 MYOD1 LYST PSMB3 GCNT2 APOC1 CD33 IGHVIV-44-1 CACNA1A IGHVIII-47-1 IFIT1P1 WFIKKN1 CD1A IGHD4-4 NFE2L1 SLCO2A1 PPP2R5C IGHV3-7 PRRC2B ITGA2 CD40LG IL21R TLR2 IFIH1 CAT
FLT3LG RUBCN IGKV1D-37 NECTIN1 IL7R CD274 DRAM2 COTL1P2 CDH19 TNFAIP3 CCNB1IP1 NR1H2 FABP4 GZMA MLF1 IGKV1D-17 FAT1 ADAM9 LGALS4 LRP5L RAB7A NEUROD1 IGLC6 TRBV24-1 MCF2L
YWHAZ PCDHB15 IL20RA IGHV1-2 PKHD1 DIABLO MAP3K10 B2M ATP5F1B LIF TRGV4 CDH4 RABGEF1 EFS BCL6 NPNT DNAJC5 COL27A1 HLA-DRA TEC BMP1 STK38 SH2D1A ITGBL1 PTCRA
IGKV2D-14 APH1B CEACAMP4 CLTC WWTR1 SKIL BCL11A XKRYP5 F7 IFNA8 TLR6 MRC2 CD8B MARCKS IGHVIII-76-1 PCDHGC4 IL17RD CLNK TAFA4 STAR ARVCF BTK AIPL1 ADH5P3 PTPN13
CXCR5 CFDP1 FGA PSMD9 TNS4 ABCD2 IGHE CPA3 CDH6 ITFG2 NR1H4 PLCD4 ERCC2 CORO1A LAMB4 RABEPK NME1-NME2 TRGV11 WNT1 CD6 IL37 C5AR2 PRRC2C COPG1 CD200R1
RXRA PLEKHG2 RELB ADAM12 PSME3 ERBB3 THAP3 MSR1 MECOM CNTROB SFRP2 NOXA1 HAPLN2 AGTR2 DEFB108B MMP3 ENPP1 IGLVI-56 EGFL6 DNAAF10 CTSB ENTPD1 TNFRSF17 NEIL2 PCDHGA1
MAP4K4 TRBV25OR9-2 PLAGL2 BLM TBX5 MAP3K4 PRKCB KLF1 TRGC1 IGLC5 SH3GLB1 NLRC5 FANCI ALDH1A2 KLHL9 NUP85 IGHD4-11 DEFB112 AJAP1 ENG ZNF148 SEMA3D SYMPK BIRC5 FCGR2A
ZAN ANGPT4 RP11-1280I22.1 SSX2IP SELP PRKD2 A1CF IGSF8 SERINC3 COL5A1 CR1 LRP5 DCN TLX1 HLA-W NOD1 IRF5 IGHV1-68 PRKCZ DEFA3 IRAK4 FUT4 DNM2 CXCL2 RRAGC
IGF2 IGKV2-4 CTNND2 SOS2 ADIG PGAP6 THPO VSIG1 PACSIN1 AC069214.1 CYBA ITGA9 CYP26A1 CASP8 DGKE CX3CL1 ALK KIR3DL3 ABL1 SIX1 SNCA CCR3 PACSIN3 LTBP2 AP2A2
CDK11A NLGN4X TRIM72 TRBV7-8 BMP6 CBFA2T3 MX1 SGK1 CCL21 POMP FLI1 FLRT3 ITGA8 NOX5 SPACA3 AIF1L MSX2 C1R HOXB4 RAB5B HDAC4 TRBV2 CD300LB COL9A1 NCKAP1
XKRYP1 TRIL MRPS30 CLU MRGPRX1 C1QTNF2 PCDHGB1 PRG3 YWHAE IGHV3-49 ATP4B ADAT1 DEFB104B CFHR4 JAKMIP1 STK38L TRPM7 DEFB136 XK IL12B SOX9 PFKFB1 DDR2 PSME1 ESS2
LIN7C PI4KB KMT2E HEPACAM RND3 TRBV29-1 DYRK2 SIAH1 TRBV7-6 CCKAR ZNF3 ADK LILRB1 RPS6KB1 CLINT1 FANCD2 PCDHB3 IGHV2-70 SLFN11 GPC3 MICF PBX4 SYVN1 MUC4 NFASC
CSRNP2 BCL2L14 TRBV11-2 BECN1 PRKAR2B IGHV3-79 IRS2 SGPP1 CIB2 MAP4K2 CIAPIN1 ARHGEF18 COL28A1 MAX ROBO1 SORT1 DLEU1 IL17RE UBXN1 USP17L2 RAG1 CD28 NTN1 FGB TRAIP
TRGV3 PEAR1 NECAP1 DHCR24 STXBP3 TRBV12-2 EDA2R PIM1 IGHV3-71 TRBJ2-6 C2CD4C TRAV6 CCL13 SIRPG FCGR3B TBK1 TLX2 CMAS SH3RF1 SKOR2 IRGC HLA-DPB2 FLRT1 IFITM2 PDCD7
PTH FEZ1 TNIK AICDA XIRP1 IGLV1-41 PRDX5 RELA PCDHGB7 PSME4 BTBD9 CIITA MRPL41 ITCH MLLT1 MAP2K6 IGHJ5 DST ALPL RPS3A EPHA2 PIK3CB LCN2 PLEKHF1 IGKV3D-20
CRYAA PSMD10P1 DGKQ IGLVI-68 CARD8 IL9RP2 LAMA3 LTBP4 NFATC1 SNX1 LCP1 TP53BP2 C7 CTNNBIP1 MAP3K1 NDFIP1 TPM1 TRGV7 HLA-DPA3 NDN INS-IGF2 HCG18 THOP1 SFTPD PGGT1B
SPIN2B NEFL IGLV3-30 BLCAP DRD2 C4BPA TNFRSF25 RFX5 CLDN15 TFAP4 PLAGL1 CNTNAP3 SRC NFKBID IGHVII-22-1 CALCOCO2 IGHD5-24 KIR3DL1 DIO2 EPN1 LRRN3 STAT2 PANX1 FPR1 C1QL3
RIMS1 PAX7 GJA1 JAML IGHV3-21 TRGC2 NOC3L PHIP CDC42SE1 CD300E IL10 TRAF4 IGLVI-38 BRAF BCL9L C4B UGT1A7 OSMR NT5E PCDHB10 EHD2 TRAF5 IGF2R THBS1 APOC3
PSMD5 MSX1 CLN3 CACNB4 DEFB108E C1QTNF9 PHLDA2 CD5L CDH22 C1QBPP1 IGHVII-49-1 FOXD2 NF2 C4BPB ANGPT1 BDKRB2 INPP5D IGKV1OR22-1 CCL14 SIGLEC11 IRF8 IGKV2D-36 SRPK1 ADORA1 APIP
IGKV7-3 ADCY10 VEGFB PGAP2 TIA1 PCDHA2 PMS2 AC002094.1 SS18 ALDOC VAV1 ADARB2 PCDH1 PTGER3 IFNE SCN2A CEACAMP7 TRAV1-2 IGKV2D-23 FGD3 EFNB2 COL2A1 NTM FBLN7 GLI3
RYK CYP1A1 WNT5A CLCF1 SPHK2 CMTM1 BTG1 RAG2 FAM3D AL109749.1 IER3 BCL2L12 THEMIS2 KLRC2 RHD CD247 SCAMP5 ADA2 HIPK2 BLK FOXN1 VDAC1 RNF144B PCDHGB2 DCBLD2
FANCM LAMTOR5 THY1 CALCA PSMB6 RORA PPARGC1A MTFP1 ERAP2 FCRLA IGKV6-21 IGHVIII-11-1 CTSW MCL1 RAB26 DOCK5 COL8A1 HLA-E CTSC IGHG4 RBPJL EGR1 FCRL1 DOCK1 SULF1
MARCO ATP2C1 CAMK2D IGHD3-9 GRN SOX8 PDIA2 CLDN10 IFITM1 STAT3 TAF9 BSG TRGJP1 IGHV4-34 ERBIN TP53 SNPH PCDHGA11 IGHVII-20-1 PTGR2 GNA13 DIDO1 HAVCR2 CDKN1A RARA
TIE1 ATP2A2 IGHVIII-38-1 DEFB108A LTB RAB11A NLGN3 GHRL TAC1 TNFRSF1B DEFA4 RNF128 IGKV2-36 FKBP3 DEFB108D GP9 IGKV1-22 JAKMIP2 BCL10 RHOT2 ADRB2 HLA-DRB1 HSF1 DLEU2 COL11A2
NFAM1 AGPAT1 LY6G6C TLR1 IGLV3-9 SLC9A1 TGFBRAP1 IGHV3-72 IGLV3-22 IGHV1-24 IGLV1-62 THRA CTSS ACOX1 TRBV4-2 PPP1R13B BCL2L13 CARD14 IGSF1 AP1B1 IGKV1-27 MAST2 GNAI2 TNFRSF13B SH3GL1
PKP1 ARHGAP5 TNFSF12 IRF9 CD55 TLR3 KIF1B SOX7 EZR NFATC4 AIFM2 PDCD6IP TNFSF15 TOP2A TXNIP DLG1 NEDD9 TRBV6-7 LIAS DUSP3 MAP4K5 XRCC4 CCR5 PRKD3 ASS1
HAVCR1 VPS4A GDF9 WWP1 WNT3 PIGR VCAN ERCC1 NR4A1 HSP90B1 FAM3B THBS4 CD302 SLC5A8 IGKV2D-24 CKLF CD22 CECR2 CDH26 IGHV2-5 BLOC1S6 RSPH9 IGLC2 P2RY12 FBLN5
IHH IGFALS BCAP29 IGF1 IL4R AL662842.1 EIF2AK3 RIPK1 DDX39B EDN1 RFX2 IGKV1-9 IKBKG CD48 SEPTIN7 TAX1BP3 LEAP2 CARD10 PRLR WASF2 ANKRD54 PCDHGA10 RAB34 CCL7 CSF2RA
TNFSF11 IGHVII-33-1 CMTM3 RAB3C TOLLIP FTO PTPN6 FKBP4 HLA-U LIMS4 GDF11 TOP2B LMBR1L SPATA4 SPI1 CTAGE1 EPHA3 FGD2 KAT5 CCL17 LY6G6D UGT1A1 BAG4 DUSP22 C2
MLLT10 TAFA5 NCR1 DNAJB6 ASB1 STON2 ILDR1 DENND1A SLC50A1 IGKV1-32 PBXIP1 PTGDS DEFA9P ZFYVE9 CARD11 IFT140 SKAP1 TRIP10 NKX2-5 CCNB2 HLA-DRB2 IL1B CRYAB CALR MAP3K5
IGHD6-19 KIR2DL1 MICG DEFB125 FCN3 HLA-L LYL1 ADAMTS13 PRKCSH CHD7 BRCA2 DNM3 SORL1 GRIN2B CCR8 LEF1 GBX2 IGHV3-60 SLC1A1 TRBV22-1 MICE CASP12 IFNA10 CTNNA2 PELI1
RAB11FIP3 TGFB1I1 FSHB IGHVIII-26-1 NUSAP1 DEFB113 PTGFR PCDHB6 MAP4K3 BBS4 AC012652.1 CD99L2 ARHGEF9 WWP2 ARR3 CENPS PRSS2 BLNK IFI6 TIGIT DPP4 PSMA6 HES1 CD4 FOXS1
ERMAP CNTN3 P2RX4 TRBV6-1 IGLV3-12 TCF7L2 MS4A2 STAT6 IL18RAP TARM1 CAMK1D ZNF738 TRAV2 CEBPB AP2A1 CRLF3 MINK1 SLAMF1 DSC2 RAD9A CD151 RXFP2 MINDY3 FSCN1 PRPH2
CD248 UBE2D3 BCAP31 CNTN4 PCDHAC2 TRAV8-5 CSF1 PIK3CG PKN3 CDH12 RFX3 PIDD1 PICALM PTGIS FASLG NID1 BST1 CLDN8 IGHVII-53-1 CD36 FPR2 GLRX3 DRD5 IGKV3-11 PDCD11
ILF3 BCAR1 PROK2 NFE2L3 NUAK2 PDE5A CCL27 PDCD4 PSMC4 PPIL3 CDHR5 PPP1R13L C1D MPZL3 IFNA1 SPAM1 IFITM5 GDNF IL11 XKRX ADH5P4 DCTN3 TRBV5-6 BMP15 LSM14A
CCM2 CNMD FOS FKBP1B TWIST1 PCDH15 RAB5A TLN2 TRBJ2-2P LY6K AGER TGFBI XG NFE2L2 RHOA SIN3A COL6A3 POSTN ACP5 SLC1A3 PLA2G5 BNIP2 ZEB1 MYO18A PCDH7
CD160 DERL1 IGKV2-10 IGLV3-25 ERAP1 SCFD1 FSCN2 AP3B2 NCR2 CPXM1 IRF2 TRAF3 DCLRE1C RAB3B CEBPG NR2F2 BMF CRKL PSMD10P2 OPHN1 UBE3C KLHL13 CDH20 CD79A IGHD3-22
TRBV12-1 COL7A1 IRAK3 IGLVIV-64 BCL7B CD200 BCLAF1 SERPINE1 ADH5P2 HOXA3 TRBV4-1 CD83 GNRH1 SOCS5 IBSP AACS ING4 MEGF10 GAL RNF130 IFI44 DOK1 FSTL1 PKN2 CEACAM1
PCDH18 GATA2 NFKB1 FKBP10 CTNNA1 MASP1 GYPE RHOT1 HLA-G HCG22 EPO PATL1 ACTN2 IGKV2-18 AJUBA IGHJ1P CASP3 TWIST2 WNT10A CTLA4 CFI IGKV2-26 HCFC1 BCL2L15 SDF4
IRAK2 SWAP70 LRP4 IGKV3-15 SLC11A2 AKIRIN2 PEX11A CPLX3 STAMBP PUF60 FURIN HINT1 IGKV1D-22 TIMD4 HLA-DPA1 THBS3 SFN IGHV3-11 TCL1A PTGS2 C5AR1 PFKP WNT8A ABL2 TAGAP
ZFP36 TNFRSF18 IGLJ6 NET1 LTB4R2 AC063949.1 SYTL1 PCDH19 NLK UBASH3A LILRP1 TNFRSF10B AQP1 BTG4 TCF3 IGKV1D-33 PGM5 MADD PDIA3 VCAM1 RACGAP1 TNNI2 CCL18 CELSR2 IFNA6
CDH13 EHD1 RAB27B EPCAM NFKB2 SLC11A1 STX3 PRKAG2 SATL1 PCGF2 PSMG3 XKR7 PTX3 HLA-S ECM2 EEF1E1 DEFB133 BIVM CD96 NKX2-6 SNX6 CLDN19 IL18BP APOA5 ONECUT1
ASGR2 DEFB134 ELMO2 PLA2G7 CASP8AP2 HS3ST5 FCHO1 CBR1 PMS2CL STK17B IGHV1-17 TBX3 FNBP1L CYFIP2 HCFC2 FOXD4 LRRC17 PECAM1 IGDCC4 VPS33B HLA-T FNTA TAL2 CYP4F8 BMP8A
LUC7L3 DOCK3 RAB5C IGF2BP2 TRBV6-5 MIA3 P2RX1 EIF2AK2 HIP1R GREM2 YARS1 IGHVIII-5-2 ICA1L CCN1 TSPEAR CRP IGKV1-8 ACTN1 XKRYP3 TNFSF13 CDKN1C HPS1 BCL6B EPN2 JUP
MSLN DOCK2 GNE IGLV5-52 COL4A6 MST1 IGHG1 ELF1 HCG24 PTPRU SCIN TRAF2 FPR3 PCDH9 SLC5A9 RSPH3 NUDT2 NDRG1 CASQ1 PCDHB1 NLGN4Y EDN3 UCP1 HSPG2 TRBV11-1
PDCD1LG2 BOC IFT27 CD58 FCRL3 IGHVII-74-1 OVOL2 ARHGAP27 IGKV2OR22-3 ASCL1 HCP5 MASP2 NR1H3 MERTK TIPE1 GCH1 ITGB2 EGOT CTSD SORBS3 TRBV8-1 LAMB3 ARHGAP17 C1QL1 FLVCR1
MEN1 RPS6 LIMS2 PCSK9 VLDLR TSLP NAIF1 RSPH4A FANCF ING2 ART4 CTSV TLR10 PLP2 SEMA4F AP1S2 TGFB2 PPBP TRIP12 PPIC S1PR1 TBX1 ARHGAP4 DAD1 CD2AP
MRM3 PCDHGA5 APOA4 ACVR1 IKZF1 KIF13B CD200R1L BLOC1S1 IGFN1 CCRL2 IGLV2-34 CD27 CLDN16 KIR3DL2 PLK4 CDC42 SQSTM1 COL18A1 PPP2R1A TREML5P ISG20 TREML4 E2F1 HAX1 AKT1
C2CD4B GDF6 CD80 PRKCE LSAMP LRP1 IGHV3-32 PCDHA10 TNFRSF11B SYTL4 MOV10 CDHR3 HLA-N IRF6 NEIL3 IL2 MYL11 TRBJ2-4 DEFB109E FGF2 TNIP2 C2CD4D BTLA CFHR1 RTKN
TRIO PDGFRB FKBP1A IGKV1D-16 ANXA4 SERPINA3 IL13RA2 DUOX2 DRD1 GADD45A IL18R1 FGF19 CDK5R1 GCSAM SP100 ZIM2 RPSA IGKV1-39 IGKV2-14 PRSS16 PLEK PLD2 HAPLN4 RNF7 LEP
SEPTIN5 PCDHGA7 CNTN6 CXCL11 PSMB4 MMP12 LRP3 HMOX1 P2RY2 APOA2 HM13 IGKV1-6 IRF4 EGFR GSN AC008810.1 LRIT2 SMURF1 TGFBR2 CEACAM3 GALNT16 TRO CD69 KRT20 PDGFD
JUN HCFC1R1 PCDHB8 DNASE1L3 CETN2 HRH1 ICA1 CUL3 RTL1 IFI35 DEFB129 IFT25 NCF2 LTBP1 IGHV3-6 VHL WWOX GYPA CCND3 CFB PPBPP2 NME3 PMAIP1 PSEN1 GSK3B
PRDX3 IAPP IL36G CDHR4 NLGN1 TOP1 PSMD6 IL4I1 TRAV12-2 BYSL ATP6V1H IGHVIII-67-4 CYBB PDCD2L ANGPTL3 DDOST TPD52L1 RAB4A DEFA11P DUSP6 SOD1 HLA-C TMEM161A IRAK1BP1 HCG23
TRBV10-2 CEACAM7 IL23R TBX21 IL19 STAB2 PLPP1 KEL CCR2 HTATSF1 IL22RA1 ANXA5 IFRD1 MTCP1 E2F2 IFNA22P TNFSF14 ALG1 FCGR1A NFKBIL1 MAP2K1 SPINK5 SOCS6 HSPE1 TLR12P
RIPK2 DNM1 TUBB4B RELN PLXNA3 SNAPIN IP6K2 STAB1 RUFY1 IL11RA MLLT3 TRAV8-4 NOL3 WNT7A IGKJ5 IFITM8P CEACAM21 PDE3A PTGDR2 IGHJ1 COMT PLAT HPRT1 PPFIBP1 GRID2
IFNA16 RABEP2 IFNAR1 NMRK2 P2RX7 CCL28 VEGFA PERP PRKD1 CD59 CER1 LENG9 UBE4B ZDHHC16 CD244 SLC4A1 SIPA1 IFNA7 TRAF3IP2 USP14 F2RL1 ADAM22 MSH6 SPG21 CHUK
PCDHB7 CD109 LNP1 CACNA1G USP9X C1QA FERMT3 CNR2 IFT122 IRGM FKBP1C PTGER4 DDIT4 FASTK IGKV2D-40 ARFGEF2 CEACAM20 RAF1 FKBP15 SBDS TP53INP1 SOAT1 IGHV1-45 MUC5B NKX2-2
CDK4 IL1RN NELL1 POLR3G ADAM15 C3P1 NDUFA13 IGKV1-35 XPC FEZ2 PECR CD99 IFT20 CPLX1 JADE1 UBL7 IGHVII-1-1 CD53 MAP3K12 MDFI POLL TRGV1 PACSIN2 IGHV3-52 NUP62
IFT74 MRAP RUNX3 HDAC1 ITPR1 GDF10 ABCG1 ANGPTL1 HDAC2 BAX DNASE1 PLEKHA7 CMTM7 MAL2 IDO1 ANGPTL4 INHBC TLE5 CXCL5 APC TRBV28 PCDHB12 IGKV1-33 IGHVII-65-1 AKR1C3
NKX3-2 REL ETS1 PDLIM5 HES5 LILRB2 RIMS4 CLTA CHPT1 BAK1 CEACAM19 IL23A IGKV3D-31 ARNT2 NRCAM GP1BB IGHMBP2 IGKV1D-42 IL17REL SNAP29 IGHV7-81 F2RL3 PDCD2 ARHGEF3 TRAP1
CFHR5 OXT IGDCC3 IGHV3-43 TNXB ICAM1 DMBT1 DGKD ARL4A CUL1 SOX18 IL31RA KITLG CPLX2 TRAV8-1 IGHV3-53 TRGV5 PSMB11 SOCS2 CAMP MAMDC2 LYAR CD320 IGKV2-40 IKBKE
MPL HCG21 XKR6 PTGDR CADPS NLRP2 TRAV10 HCG14 ALX4 MLLT6 GRIK2 NDUFS1 LSP1 DFFB PCDHGA8 LIPA MICD CCR10 CDH17 IGLVV-58 FCGR1CP PNN STING1 CSF1R CLSTN3
GZMM CDH3 MPEG1 FOXC1 LBP POLR3C LRIG3 TRBV5-3 TRGV5P IGKV2-19 SIGLEC10 IL7 ERN2 SEPTIN3 PSMA1 NFKBIZ PLAU ADGRV1 IL15RA CEACAM16 TRBV7-5 HLA-DMA CEBPE DEFB108C HLA-DQB2
NREP IL33R IFNA5 DEFA5 WNT2 TAOK2 HLA-A AKAP11 RYBP ROCK2 L3MBTL1 LRRC8A UNC13D ADAM11 POLR1HASP PCDHA9 COL1A2 NEK11 IGKV3-34 IGHV3-13 GAP43 GULP1 USP4 PF4V1 TAX1BP1
S100A13 PRKCI HSPA1B IGSF6 KIR2DS4 CXCL17 PLA2G2A AP3B1 THBS2 PHLDA1 FAN1 ULBP3 DEFT1P IL31 CYP27B1 C1S CD226 IGHD1-20 XKR5 ABCC4 CCL24 PDGFA AMBN IGLV7-46 ERCC5
PODXL2 NRXN1 PIM2 LILRA4 DEFA8P HTR6 POC1A ITIH4 AEN TFPT TNFAIP6 HCG4P3 PSMG1 FUT1 B4GALNT2 IGKV5-2 SYT9 TRBV20-1 CADPS2 NRG1 LY9 RALB IFNGR1 IGLV9-49 HLA-DOB
IGHV4-28 IGHV3-64 ARHGEF12 C4A TRAV12-1 IL15 IGLC1 TIPE3 PPIF RPS3 BLOC1S3 SOD2 MAEA FOXD4L4 PPARD PIKFYVE KLF10 CIDEB AMTN TRAT1 TRAV8-3 CLDN4 MNAT1 BIRC2 GADD45B
TCF21 HSH2D ALDH2 AXIN1 XRCC2 IFNGR2 IGHV3-30 WNT4 DEFB109B IGHJ4 IFNA17 SLA2 DAP XKR3 PRKACB EOMES SERPINI1 SDF2 XRCC5 ISLR2 C1QC PITX1 BLACE PTPRE TRBJ2-2
NUB1 PXN DYNLT1 PSEN2 WNK1 CD46P1 TLN1 PSMA4 SYT1 CMTM5 PRNP RAD23B CADM1 IFIT1B DEFB123 NRGN S100A7 KLLN MBD4 IL38 STXBP5L PHLDA3 MLXIPL OPCML BMPR1B
ASTN1 TP73 IGHV4-31 NR2C2AP ADAMTSL4 SNX2 APOA1 MARK3 PRKAR1B SNX4 DUSP1 SRPK2 SFRP5 BNIP1 INCENP C1QTNF6 SCARF2 TG BCL2 NFKBIB UNG RNF216 SIGLEC8 LILRA2 CCKBR
GAPVD1 ITSN2 SEMA3B FSTL3 ADARB1 AMOT IGHD4-17 CNTNAP5 PACS2 IL17B TRADD IGHVII-31-1 NAE1 DMP1 EXOC6 AREG CTSL3P HLA-Z ITGAD IGLL5 TIMM50 RTN4 KAT6A IFIT2 DSG1
SOAT2 ECPAS TNF THBD EPS15L1 GPNMB PYCARD FBF1 IL17RA AMIGO3 SIT1 SERBP1 SOCS4 CTSL RAET1E BTG2 LRP6 VSIG8 NHEJ1 TINAG IL9RP3 TNFRSF9 PRAME SLC17A9 F3
SPACA4 ACAN ILF2 FOXD4L3 HPGD OSR1 ADAM17 ANTXR1 PAWR PDGFB CLEC4M SRCIN1 CD1C TFRC TIPARP PSMB3P2 NOTCH1 PRKAG1 ACIN1 NCF1B PPP2CA NTRK1 ACOD1 MARK2 ADRB3
CXCR2 TRBV5-4 TOX ING3 CCAR1 FKBP11 L1CAM RDH10 PSMA8 SMAD7 NELL2 NPHP4 MYH10 DEFB1 PGAM1 PCDHAC1 AP2S1 CLDN1 SEMA4B SGPL1 B4GALT1 BAG5 USP28 MKKS ARHGEF2
TRBV23OR9-2 C9 PPM1F SOCS2P1 TRBV6-6 POLR1G POLR3A CD8A SEPTIN6 VDR TRBV24OR9-2 RGS2 DEFB131A IGHV4OR15-8 AD000671.1 POLR3B LTN1 CEACAM6 NF1 GPAM PIM3 TRBV26 PLG PSMD8 NRP2
ELF4 C1QTNF9B IMPDH2 EVA1A IGHVII-26-2 PIK3CA CD93 COL4A1 PSMA7 NCR3 SLC13A2 KLHL20 DGKA GADD45G UBE2B CHRM1 RAB8A HLA-B IGLV3-13 SELL DOC2A IGKV1-5 ANK1 DAPK2 CD52
DCUN1D3 CDKN2C CASP2 LCP2 MAPK7 BARD1 CCL20 PCDHB4 FMOD CASP10 CASP9 CASP5 WNK2 IGHVII-67-1 RARG PSMD1 API5 EAF2 POC5 MYBPC2 CD2 TRAV13-1 IGKC QTGAL DGCR8
MLH1 IFNNP MAGEH1 ID1 CGREF1 YBX3 LAIR2 ALOX12 ENTPD2 FOXO3 ACKR1 HLA-DRB6 POU3F3 ISLR GMDS HLA-DQB1 NOG IGHVII-44-2 SACS KIT TRAV1-1 AZGP1 IGKV3-7 SLURP1 TCTN3
PLAUR CD47 ITGAL CRH SLC5A4 CLDN20 FKBP6 TNFAIP2 MAEL PTRH2 IGLJ5 AURKC CISH MSH2 SEMA3C PSMD7 METTL14 IGLVV-66 ITGA6 JAK3 CDHR1 ASGR1 PCDHA5 CTSO PDLIM7
CLDN3 IL32 IGHV3-42 IGHVII-78-1 AIF1 FUT3 PICK1 IL2RB GAPT OSM NPY5R NLRP3 STK4 FCF1 IRF7 IGHVIII-67-2 JAKMIP3 PSMA3 IGLV2-18 STEAP3 LTK ZMAT3 HCG4P7 HDAC3 PSMF1
DIAPH2 DDAH2 ARHGDIB XYLT1 FOXD4L6 MPP1 CD38 AMELX CFH MICA TMEM229A AIMP2 MCAM SNCB TCIRG1 GIPR IL2RG IGLV2-5 SLC75A1 VPS33A TGFBR1 GJB6 HAS1 VCL MICU1
ASNS ITFG1 CGB5 UMOD INHBB IGLV3-10 BCL11B CLDN22 GNG12 SIGIRR CCL11 IFNWP2 SERPINA7 IGHV3-30-2 RPS6KA6 DEFB115 SRFBP1 UCN FCHSD2 STON1 APOL2 IFNWP5 LGALS12 DEFB126 VAV3
RFFL IFRD2 TAL1 NRXN3 ITGB7 KNG1 HSP90AB1 PAFAH1B1 LEPROTL1 IGBP1 TAFA3 BAG6 IGHV3-76 CERCAM SSTR3 COTL1 IGLVIV-65 NOTCH2 FCGRT SCAMP3 VCP FXN CCL26 DSG4 ERN1
ZC3HC1 TRAV7 SPARCL1 IGHV1-12 IGKV1D-8 BTNL2 STAT5A NAMPT APCS IGFBP7 PTGER4P2 LMLN MKI67 ADGRB1 MICC ELMO1 BARHL1 TLR7 ANXA3 YWHAG TREML3P BIK BBC3 IGLV3-4 TNFSF10
CBL DAP3 ERCC6 AMBP IGHJ6 LIN7B LIG4 PIWIL2 IGHV3-33-2 DLL1 HLF IL17A DRD4 IGLVI-70 TYK2 AVEN CPS1 DEFB116 IGHV7-40 SIK1 BBS2 IGHV1OR21-1 FCER1G IL10RA PSMB5
WAS LITAF CDH1 ITM2B CSF3 XKR9 CD1D HCG17 CUL5 COL4A3 MKNK1 ESAM ADAR PCSK1 TIPE2 TIAM2 CARD9 HAND2 EXOC4 SLC25A6 TRPM4 CYTH1 ATF5 CD34 DEFA10P
USP17L1 TNFRSF10D CES1 TNFSF8 SKI CD7 PPID CADM3 IL13 IFNWP9 GPR65 DNER FN1 OBSCN TNFRSF10C ARHGEF7 DEFB109D RNF41 PTGS1 TRGJ1 MIF IGLV2-14 PSME2P2 IGFBP3 LGALS7B
CDK1 DOCK11 CSKMT PSMC5 RPS6KA2 AC091390.3 DOCK9 EYA2 RB1CC1 CCL8 XKRYP7 IL5RA CCL4L2 FAT4 HLA-DRB4 ERBB2 IGHM ZFYVE16 EFCAB13 ARID5B MNDA NUDCD2 FLT3 IGHV2OR16-5 BMP2
LENG1 CDC42SE2 FNBP1 MARCHF2 BID TAP1 ISG20L2 IGKJ3 FASTKD5 HOXA5 LRP1B CCL1 IGLV8-61 NFATC3 TRBVA TRAV13-2 ACSL4 WRN EXO1 TGFBR3 IKBKGP1 IGLV10-67 STEAP2 AEBP1 TULP1
CD3E CASK IL25 IL17D PCDHA1 IFIT5 IGHD1-14 PCDHB5 FGD1 CFHR2 LRIT3 NCK1 FAM215A RIN2 TXNDC17 DCBLD1 IGHJ3P POU4F3 IL22RA2 LIN7A PCDHA7 IFI27L2 PCDHA11 LAX1 STXBP5
CYTH3 TRAF7 LATS2 FOXC2 ZSWIM2 POLR3F IGLL1 CDKN2D SDK2 TAFA1 PTK7 CTNNB1 ALOX15B PRAM1 COL15A1 TRBV23-1 ACHE HTR2B GSS IRAK1 EID2 LAMC3 SGK3 SLC10A2 DDIT3
HSPD1 CMTM2 STAT1 COPS9 SECTM1 IGHV3-75 SPON1 CCL4 MMRN1 SFRP4 AP1S1 IFNLR1 IGHVII-30-1 IL1RAPL1 CLPTM1 IGF2BP3 HAPLN1 NID2 CTBP1 NCS1 APAF1 TPT1 FOXP1 TLCD2 PCDHGC3
FCHSD1 JUNB A2M TNFRSF10A IGHVIII-44 AGK FLOT2 CNOT9 RSPH1 BIRC3 OPRM1 CCNG1 IL36R IGHV1-14 CD2BP2 TRIAP1 RAB3A LDLRAP1 IFNWP19 ARHGEF17 POLR2G PSMG2 DSCAML1 BMPR2 IGHV7-27
THOC5 TNN FOXP3 IGLJ1 SERPINF2 SPON2 COL24A1 GLYATL1 UNC5D NLRC3 IFNG TRIM39 UNC5A DAPL1 IGLV2-23 HOOK2 IFT57 IGF2-AS CD86 SART3 CIDEC PSMC1 COL6A6 RAC1 AL772161.3
TAB1 FOLR1 HGF KRAS CLDN2 C3orf38 LAMA4 TREM2 BPIFB6 COLGALT2 UCHL5 NDUFS3 GDF1 IGKV1D-12 C8A PTK2B RHCE IGHV3-41 KLRG1 CHRNA4 EDIL3 CXCL12 HHEX ARHGEF6 CX3CR1
ULBP1 IGKV6D-41 STXBP2 ZFAND5 PSMD12 FCER2 BCL2L11 NKX2-3 MPO MOV10L1 RAB35 CD164 CHEK2 ITGB1 MST1L MLLT11 CCL16 FEM1B CMTM8 ACTN4 HIF1A PSMA5 ELP1 FADD RASSF6
SLK DAXX SYT7 BBS7 INSR IGSF9 FRZB PAX3 KMT2C SIK2 SH3BP4 IGHV3-74 CTF1 COMMD7 ZEB2 ARC TRIB2 IGHV3-20 PAX1 SELPLG IGHEP2 CD300C CEACAMP6 TXNDC5 LYVE1
COL16A1 IGHV6-1 LCK FREM2 PSMD13 IGLV3-19 TRBV27 ROBO2 NQO1 IL36B CCL15 TTYH1 PIK3R2 HLA-DRB9 CDK5 AC013461.1 ABCA5 STK3 PROCR EXTL1 CCR1 IGSF3 IGHD2-15 ILK TAPBPL
CD81 PTK2 PTGES XKRYP6 PTPRK MALL IFNWP15 TMIGD2 NFKBIE IGHV3-36 IGBP1P1 FUT8 SRA1 VNN1 CDH15 SLPI DAND5 PARD3 IFT52 XPA HCG15 PROP1 IGHGP SMAD6 USP17L5
IFNB1 IGHV3-63 CADM2 TRIM33 RUNX1 CD63 NFX1 MUL1 KCNH8 USP17L3 GRK5 TARBP1 RPH3AL FAF2 DGKB IFNWP18 IL17RC MNT CEACAM22P IRS1 PTPN22 SLC1A2 MICALL2 BAMBI F8
CTSF NTMT2 CLDN5 STXBP1 CTNND1 IL27RA IGLJ4 IGLV3-31 ATOH1 PCDHGB4 SCGB1A1 ITGA2B TNC KIFAP3 IGLV4-69 CBLB OLR1 MYADML2 MARK4 ARHGEF16 BMP10 IL17F PHB1 IGLV3-1 NECTIN3
PLA2G4A DHRS2 TKTL1 IL5 ANXA11 HLA-DQA2 NKG7 GALNT2 ZYX IGHV3-65 IFT81 XRCC3 TRBV7-3 GNL1 CDKN2A HLA-J CDKN1B SCD5 ENPP2 RPS6KA1 ERCC8 CD5 GRIN2A HAMP HCG19P
USP33 IGLVI-63 AURKB MCTS1 PDE3B TRBV10-1 DLEU7 IL20RB CXCL3 ANXA9 FGD4 CXCR4 IGKV4-1 LECT2 APOH WSCD2 CUZD1 PCDH10 C2CD2 IGHV3-23 PTGR1 TP53AIP1 PPT1 RFX6 TNFRSF4
KLHL6 SNAI1 LRSAM1 EBF1 TMEM102 BGLAP SRGN NRG3 LLGL2 SIAH2 THEMIS SFRP1 ADH5 ADRA2A LY6G6E IGKV2D-28 HFE CMC4 CD276 BMPR1A SAP30BP LTA IGKV2OR22-4 LILRA1 MYH9
BIN3 LRRN2 RAB18 RBP4 MYO6 IGHVIII-82 RMDN3 IL3 LENG8 COL12A1 BMP7 NANS SIGLEC9 TRIM35 BPIFC SRPX TOPORS SOX4 IFNA14 ICAM3 NCAN SIGLEC14 IGHV3-25 IGHV3-54 S1PR3
RPL11 CD164L2 APOB IL12RB1 TGFB3 IFNA13 HIVEP1 CAMLG IGHV4-61 PIGT NPM1 METTL13 AVPR1B RABEP1 TBXAS1 PCDH17 SLIT2 TRBV7-7 MUC5AC IGKV3-25 SAA4 IGLVIV-66-1 LRIG1 GPANK1 STK17A
FKBP14 SH3GL3 LIMS1 DGKZ STX1B DEPTOR MAP3K7 PTPRM GHR TNFSF4 TMEM8B DLEU2L IGHD2-21 PROKR1 NME1 DCC TRBV7-1 PPP2CB FGF10 NKTR SMPD1 DDX41 PPIL6 SOCS3 DEFB127
DEFB117 IGLVVI-25-1 IFIT6P MLF2 FAIM2 IL1A RNF135 HABP2 KAT6B FKBP8 NPHP1 ZC3H15 SVEP1 IGHVIII-13-1 TCIM IFI16 LY6G5B FCGR1BP PBX1 GREM1 CCR6 DOCK8 STX2 CEACAM8 IGLC7
BCAN RS1 IGHVII-60-1 ITGB3BP RIGI TNFRSF11A HLA-DQB3 GLYATL1P4 SPTBN2 UBE3A ADRA1A UNC13B CLDN23 COL21A1 PROC ACE IGKV1D-27 FAT2 MIB1 AKTIP COL11A1 HRH4 INPPL1 BCL7A SEM1
HASPIN CHRNA7 SAA2 XCL2 PTPRQ FOXL2 CXCL8 PPP1R15A SLFN12 MEF2D DUOX1 ITPR2 TRBC2 IGLV5-45 RBCK1 HINT2 MAGED1 KIFC3 GNLY IGHD7-27 AGPAT2 CD46 MYBPC1 RAMP3 CDH5
RHOH BTC DGKH NRTN CCL23 ERCC6L CDSN PTGIR SMOC2 C1QBP FYRD1 IGHVIII-67-3 THRB KIRREL2 CARD17P CSE1L KAT2A IGHV1OR15-9 IGLV3-24 IGHVII-40-1 RTCB RAC2 SMAD1 CEACAM18 TEX261
GIMAP5 RIMS3 BAG2 CHRNB2 IFT88 RASGRF2 EREG SPP1 PRKAB1 MYADML ITGA10 IGHD6-13 SRF FLRT2 FGF7 GAS2 PLEKHA1 NEO1 FCAR DPF1 IGKV2-28 CEACAM5 IGLV2-11 SAA1 MOAP1
F11R IL6ST DEFB128 MMD IGHD5-12 ITGB1BP1 CERKL ITGB5 PCDHB13 AGT CLEC4F IGHV3-66 ACKR3 IGKV1D-39 MGST1 CD300LF C2CD4A DAPK1 CXCR6 LHX4 IFI27 AOC3 IL26 CEACAM4 AMH
CXADR EDAR IGHD1-7 PAK5 IFI44L CXCL16 IGKV1-16 IGHV7-34-1 ELMOD3 SNAP25 IGLV2-33 CLN8 GFRAL TRBV6-9 DEDD SOS1 DEFB114 LRG1 EHD4 BIRC8 BUB1B IGKJ4 IGHV1-58 CDON DEFB109A
FOXD4L5 SON IGLV5-48 SGK2 HCG4P5 EXOC7 DDX42 IGHV3-62 SMO CCL2 IGLV1-47 SYNRG CDKN2B WNK4 ERO1A LLGL1 IGLCOR22-1 XKR4 PKM MMP9 GBP2 PIWIL4 FRAT2 LILRP2 TRBVB
LPXN SLC13A3 ECT2 RASGRF1 FAF1 PSMA6P1 PLP1 CNTFR KIR3DP1 LAT2 TREML1 IGLV3-2 RFX1 TNFAIP1 CEACAMP10 FER CETP CCL3 ICAM2 CD300LD TYMP CDIP1 STX1A SATB1 HRAS
CYP26C1 LAMB1 PRKDC ABCA7 FAM234A ADM MAVS VPREB3 NOD2 HCG4P8 IFT80 BHLHE23 PROX1 NTMT1 CTSK ALDH1A3 PSMA2 TXK ITIH1 LPCAT2 BAD DPT IGHV5-51 RPS6KA4 IGKV1-17
TNFRSF21 EMILIN1 FAS UNC13C VEGFD IGLV3-17 AATF PRKACG LGALS3BP DEFB4B ALDH6A1 BIN1 SMPD2 RPL22 IGLV1-36 TRAF6 PTGER2 IL6 SERPIND1 NPPA CRIP3 CRIPTO3 NOX1 MARCHF3 TRBV1
DSC1 MR1 CFTR IGHG3 SEMA3F CD3D ATP5F1A SMARCD2 SCARB1 IGHV3-22 TPX2 UNC13A NOS3 CLPTM1L PAK1 DSG2 PPP1R17 CTNNA3 BAG1 CXCL10 DLX1 VAMP7 LALBA FYN IGLV1-40
ARRB1 IGKV3D-34 LOXL2 EMB TRGJ2 LILRB4 TAF9B LGI3 HAPLN3 CD207 KDR CUBN RASGRP4 IL6STP1 STX4 VEGFC FCRL5 IL17C PEA15 CACNB3 OSCAR FKBPL HLA-P CNTNAP2 APOC2
VAV2 LRP2 WT1 PCDHB18P SPOCK1 AZU1 PRF1 C1QL2 EEF1AKMT2 SYCP2 EXOC2 DASS-307J8.7 CNTN1 NUDT7 CYCS IGHJ3 CHL1 BLID CUL4A TRBV5-5 TPBG CXCL1 IGLV3-16 NISCH CLDN18
AMIGO2 B3GALNT1 CLDN17 BCL2L10 TIRAP TCF7 CIDEA PDZD2 SRR TCF7L1 ROPN1B CHST10 RAD21 IGHV3-33 CCL19 DEFB132 MAPK13 HRG TRBV19 VPREB1 PIWIL3 HTATIP2 FEZF2 PCDHGA3 CPLX4
ARHGDIG DAG1 CYTH2 IRF2BP1 ESR2 PLCE1 NBN NCAM2 TLR5 FCRL6 RNASE2 SYNJ1 IGHV3-9 COL5A3 TRBV5-2 CCN2 NCF1 CHAC1 CORO1C CXCL6 PSMD4 ACSF2 CELSR1 CXCL14 IGHV3-37
IFNL3 ARHGAP45 TAFA2 KAT8 CSRNP3 VEZF1 HSPB1 TCL6 GZMB IGKV2D-10 IL4 ADAM2 ADRA1B CUL2 CMKLR1 IGHV4-59 FKBP7 FOXO1 LDLR REG3G DSP BST2 GLMN PTPA ADAT2
PTGER1 HCRT FCMR STEAP4 MYLK2 LRP8 LRIG2 IL3RA RYR2 IGHV3-50 IGLVI-42 RTN3 PSMB8 IGKV3-31 IGHV1-46 DEFA6 RAMP2 COL14A1 MTCH1 RP11-1286E23.17 TRBV30 CD1B FXYD5 CSTL1 SOCS7
RHOB IL9 SKAP2 NEGR1 PBX3 ADAT3 IGLV11-55 AC011357.1 GNAO1 IL22 EBI3 RALBP1 IGHV4-4 MFAP4 PSMD11 IGHVII-28-1
